Relations of Homo sapiens GPCPD1 in curated interaction databases, through Pathway Commons

GPCPD1 interacts with PCBD1 (BioGRID) [PMID 33961781]; SLC35D3 (IntAct/BioGRID) [PMID 28514442, 33961781]; TK1 (IntAct/BioGRID) [PMID 21900206]; TP53 (BioGRID) [PMID 32807901]; ZNF418 (BioGRID) [PMID 33961781].